# Bovine Tuberculosis

Organism: Rattus norvegicus
Source: Rat Genome Database disease ontology annotations
Evidence codes: ISO sequence orthology

An infection of cattle caused by MYCOBACTERIUM BOVIS. It is transmissible to man and other animals.

Genes annotated directly (2):
- Il23a (interleukin 23 subunit alpha): ISO PMID:16923792
- Il4 (interleukin 4): ISO from CTD PMID:17387165

Identifier: DOID:9001011
Synonyms: Bovine Tuberculoses
Parent terms: is a tuberculosis; is a Cattle Diseases
